Organism: Homo sapiens
Source: Harmonizome dataset HMDB Metabolites of Enzymes
Set type: metabolite
Association: protein-metabolite associations by manual literature curation
Measurement: association by literature curation

Genes (34):
- LIPC (lipase C, hepatic type)
- MOGAT2 (monoacylglycerol O-acyltransferase 2)
- DGAT1 (diacylglycerol O-acyltransferase 1)
- PLB1 (phospholipase B1)
- PNLIPRP1 (pancreatic lipase related protein 1)
- PNPLA4 (patatin like domain 4, phospholipase and triacylglycerol lipase)
- LPL (lipoprotein lipase)
- APOE (apolipoprotein E)
- CD36 (CD36 molecule (CD36 blood group))
- P4HB (prolyl 4-hydroxylase subunit beta)
- CES1 (carboxylesterase 1)
- LIPA (lipase A, lysosomal acid type)
- DGAT2 (diacylglycerol O-acyltransferase 2)
- MOGAT1 (monoacylglycerol O-acyltransferase 1)
- LIPF (lipase F, gastric type)
- MTTP (microsomal triglyceride transfer protein)
- PNLIP (pancreatic lipase)
- APOA5 (apolipoprotein A5)
- APOB (apolipoprotein B)
- MOGAT3 (monoacylglycerol O-acyltransferase 3)
- CPT2 (carnitine palmitoyltransferase 2)
- APOA1 (apolipoprotein A1)
- APOA4 (apolipoprotein A4)
- SLC27A1 (solute carrier family 27 member 1)
- APOC3 (apolipoprotein C3)
- PNPLA3 (patatin like domain 3, 1-acylglycerol-3-phosphate O-acyltransferase)
- PNLIPRP2 (pancreatic lipase related protein 2 (gene/pseudogene))
- MGLL (monoglyceride lipase)
- LIPG (lipase G, endothelial type)
- CEL (carboxyl ester lipase)
- CETP (cholesteryl ester transfer protein)
- CPT1A (carnitine palmitoyltransferase 1A)
- CPT1B (carnitine palmitoyltransferase 1B)
- LIPE (lipase E, hormone sensitive type)

Gene set: TG(20:0/20:3n6/22:6(4Z,7Z,10Z,13Z,16Z,19Z))
Link: http://www.hmdb.ca/metabolites/HMDB45969
